# Pituitary Male 40-49

Organism: Homo sapiens
Source: Enrichr library GTEx Tissues V8 2023
Set type: genes expressed above or below average in a tissue or tissue sample
Resource: https://gtexportal.org/home/

Up-regulated or higher (100):
- ASIC4 (acid sensing ion channel subunit family member 4)
- FOXO6 (forkhead box O6)
- RIIAD1 (regulatory subunit of type II PKA R-subunit domain containing 1)
- TMEM63C (transmembrane protein 63C)
- OTOS (otospiralin)
- HTATSF1 (HIV-1 Tat specific factor 1)
- CHRNE (cholinergic receptor nicotinic epsilon subunit)
- ARHGAP36 (Rho GTPase activating protein 36)
- ARFGAP1 (ARF GTPase activating protein 1)
- CDRT4 (CMT1A duplicated region transcript 4)
- UBTFL1 (upstream binding transcription factor like 1)
- TMEM61 (transmembrane protein 61)
- UGT2A2 (UDP glucuronosyltransferase family 2 member A2)
- TMEM179 (transmembrane protein 179)
- CHST8 (carbohydrate sulfotransferase 8)
- RPH3AL (rabphilin 3A like (without C2 domains))
- VWA7 (von Willebrand factor A domain containing 7)
- NEUROD4 (neuronal differentiation 4)
- CHGB (chromogranin B)
- TMEM244 (transmembrane protein 244)
- GPR148 (G protein-coupled receptor 148)
- COL9A2 (collagen type IX alpha 2 chain)
- RIMBP2 (RIMS binding protein 2)
- DMRTA2 (DMRT like family A2)
- GJB7 (gap junction protein beta 7)
- TBX19 (T-box transcription factor 19)
- IGSF1 (immunoglobulin superfamily member 1)
- VWDE (von Willebrand factor D and EGF domains)
- PRL (prolactin)
- MYO15A (myosin XVA)
- TRPC7 (transient receptor potential cation channel subfamily C member 7)
- TRHR (thyrotropin releasing hormone receptor)
- CGA (glycoprotein hormones, alpha polypeptide)
- TAC4 (tachykinin precursor 4)
- RTBDN (retbindin)
- C21orf58 (chromosome 21 open reading frame 58)
- CNGA3 (cyclic nucleotide gated channel subunit alpha 3)
- CGB3 (chorionic gonadotropin subunit beta 3)
- POMC (proopiomelanocortin)
- COQ8B (coenzyme Q8B)
- PLD3 (phospholipase D family member 3)
- UGT2A1 (UDP glucuronosyltransferase family 2 member A1 complex locus)
- PHF21B (PHD finger protein 21B)
- SIX6 (SIX homeobox 6)
- C2CD4A (C2 calcium dependent domain containing 4A)
- SYNGAP1 (synaptic Ras GTPase activating protein 1)
- LHX3 (LIM homeobox 3)
- DGKK (diacylglycerol kinase kappa)
- CFAP47 (cilia and flagella associated protein 47)
- SCG5 (secretogranin V)
- GJD2 (gap junction protein delta 2)
- PLET1 (placenta expressed transcript 1)
- CSH2 (chorionic somatomammotropin hormone 2)
- C2orf15 (chromosome 2 open reading frame 15)
- ZFR2 (zinc finger RNA binding protein 2)
- FBXO16 (F-box protein 16)
- FAM24B (family with sequence similarity 24 member B)
- REC8 (REC8 meiotic cohesin complex component)
- GAGE10 (G antigen 10)
- GALR1 (galanin receptor 1)
- TGFBR3L (transforming growth factor beta receptor 3 like)
- C17orf107 (chromosome 17 open reading frame 107)
- NNAT (neuronatin)
- GNAS (GNAS complex locus)
- AVPR1B (arginine vasopressin receptor 1B)
- PCSK1N (proprotein convertase subtilisin/kexin type 1 inhibitor)
- PRLHR (prolactin releasing hormone receptor)
- CSH1 (chorionic somatomammotropin hormone 1)
- PROP1 (PROP paired-like homeobox 1)
- TCP11X1 (t-complex 11 family, X-linked 1)
- FFAR4 (free fatty acid receptor 4)
- LHB (luteinizing hormone subunit beta)
- GHSR (growth hormone secretagogue receptor)
- ZNF667 (zinc finger protein 667)
- STK33 (serine/threonine kinase 33)
- ASCL1 (achaete-scute family bHLH transcription factor 1)
- TRPC3 (transient receptor potential cation channel subfamily C member 3)
- GCK (glucokinase)
- ANKRD33 (ankyrin repeat domain 33)
- GAL (galanin and GMAP prepropeptide)
- RAX (retina and anterior neural fold homeobox)
- POU1F1 (POU class 1 homeobox 1)
- RNF224 (ring finger protein 224)
- KSR2 (kinase suppressor of ras 2)
- GH1 (growth hormone 1)
- GNB3 (G protein subunit beta 3)
- OR13C2 (olfactory receptor family 13 subfamily C member 2)
- GHRHR (growth hormone releasing hormone receptor)
- CFC1 (cryptic, EGF-CFC family member 1)
- COL22A1 (collagen type XXII alpha 1 chain)
- C14orf39 (chromosome 14 open reading frame 39)
- BAIAP3 (BAI1 associated protein 3)
- FAM163A (family with sequence similarity 163 member A)
- PTPRN (protein tyrosine phosphatase receptor type N)
- PCDHB1 (protocadherin beta 1)
- ZNF10 (zinc finger protein 10)
- SIX3 (SIX homeobox 3)
- CSHL1 (chorionic somatomammotropin hormone like 1)
- INSM1 (INSM transcriptional repressor 1)
- ZP1 (zona pellucida glycoprotein 1)
